PEG3 (Homo sapiens): relations recorded in MSigDB transcription factor motif sets

PEG3 has its expression controlled by ATF2; ATF3; CREB1; E2F1; E2F4; JUN; RB1; SP1; TFDP1; TFDP2; TLX2; YY1.